Factor: fos-1 (Transcription factor fos-1)
Species: Caenorhabditis elegans
Database: ChIP-Atlas target genes
Method: ChIP-seq peaks within 1 kb of the transcription start site, averaged over public experiments; at most 1,000 genes are listed

Genes ranked by mean peak score (1000):
cebp-1, cdc-48.1, tag-325, cox-5A, tasp-1, rnf-113, K01G5.10, C06A1.6, rpl-3, rpl-15, K11H12.8, K11H12.1, spcs-3, K12H4.5, K12H4.3, rpl-35, K12H4.6, vps-2, tiar-2, rpl-18A, cyc-2.1, Y17G9B.5, Y80D4G.2, tag-340, nhl-2,
mog-4, ska-3, rps-12, C26H9A.3, jun-1, C16D2.1, puf-9, atat-2, ZK1248.17, H41C03.3, fbxb-58, iff-2, F54C9.14, tbb-1, rib-2, vps-60, F41E6.15, srz-62, F20D1.3, rps-20, ekl-4, C55C3.8, tba-2, K08D8.6, C47B2.2,
his-37, C50F4.6, rps-3A, ifet-1, egg-5, T27A8.7, vhp-1, clec-9, eelo-2, cpr-3, ins-39, Y62E10A.3, sec-61.G, F32D8.7, F32D8.13, set-16, drr-2, Y57G11C.8, rpl-12, lin-54, ins-13, nhr-50, ska-1, Y106G6H.16, sir-2.2,
rps-19, hsr-9, Y18D10A.4, serp-1.1, cox-6B, nduc-2, Y71H2AM.20, K08D8.1, trf-2, clec-78, rpl-11.2, T24E12.13, C52E2.3, C52E2.2, rme-1, rps-28, Y41D4B.4, pqn-51, K11D12.14, unc-112, M04F3.4, rpn-3, hsp-110, rfc-4, eef-1A.1,
W09C5.12, eef-1G, ctf-4, F39E9.14, F54E2.1, rab-7, mex-1, W03C9.5, T13B5.9, mig-5, cct-1, F27E5.9, cmtr-1, frm-5.2, mcrs-1, atp-1, nspg-9, nlp-4, F59C6.18, set-21, rpl-7A, mog-1, alx-1, Y75B8A.28, spc-1,
sco-1, C01F1.6, rml-4, gst-22, txbp-3, tra-3, dld-1, vtip-1, tim-1, Y75B8A.23, seip-1, bag-1, B0284.3, gpap-1, scpr-1, Y39B6A.5, rab-5, nmat-2, icd-2, xbp-1, mekk-3, tba-1, cox-5B, cap-1, D2024.5,
D2024.4, wip-1, larp-1, C18B2.4, Y105C5A.1272, Y105C5A.1268, F17E5.2, sym-4, vps-32.1, ttc-7, icd-1, ddp-1, C56C10.7, zfp-3, T02E1.2, Y39B6A.43, rom-1, F26F4.8, eri-7, eri-6, glit-1, dnj-14, clc-23, top-2, npp-3,
ntl-11, hsp-90, C47E8.4, C47E8.11, tag-77, mes-6, cks-1, C09G4.4, rps-15, F36A2.9, malt-1, ceh-38, Y19D10A.8, F56A4.10, Y57G11C.1130, cct-8, Y55F3AR.2, bet-2, wwp-1, act-2, act-1, ZC506.1, fbxc-30, fbxc-29, ttm-5,
F53A2.9, vha-8, C17H12.2, fust-1, gmps-1, cap-2, T24D8.6, klp-6, cbp-1, shc-1, rpl-37A, cutl-20, bop-1, trap-2, ile-2, Y105E8A.14, wdr-23, C07H4.1, dyn-1, F07H5.13, mtm-3, did-2, etfb-1, abhd-3.2, dpy-23,
eif-3.C, allo-1, F55H12.3, F57B1.6, rab-18, par-2, kbp-4, F36A2.7, epg-6, F23H11.4, R12C12.9, mfsd-13.1, imb-1, F02E9.5, cnk-1, epg-7, uggt-1, nra-2, lin-53, tub-2, Y71G12A.5, srh-166, Y38H6C.24, sre-47, scl-2,
nfm-1, anmt-2, rsp-6, C33H5.13, hsp-3, C15H9.5, wve-1, R06C1.4, M02F4.2, K08F11.1, kola-4, drap-1, wshc-2, nrde-2, atad-3, clc-1, unc-14, Y56A3A.7, rpl-28, mrpl-49, zfyv-19, zip-2, F28C10.3, lig-4, akap-17A,
clk-2, C07H6.2, ppm-1.A, snr-4, set-4, nduf-2.2, dlc-1, pole-3, pcp-3, hat-1, M03C11.3, rps-23, dpm-3, hex-3, fbxb-85, tmie-1, nhr-8, mrps-24, emc-6, fbxl-2, epg-9, eel-1, vha-1, sqv-3, nhr-291,
clc-14, let-526, Y17G7B.8, inx-16, inx-15, C42D4.13, srlf-7, eef-1A.2, rab-14, nipi-3, rps-15A, polh-1, lgg-2, atp-3, F27C1.2, rho-1, lbp-3, wapl-1, lin-9, htz-1, cdap-2, ZK250.2, C49C3.9, C49C3.21, F43D2.7,
C54G10.1, eef-2, clsp-1, rpl-31, sac-2, prp-19, epn-1, emb-1, K10D2.5, imb-3, crh-1, T15B7.8, B0303.7, cpt-2, C08F8.9, tif-1A, C29F3.7, hsp-1, clec-196, srz-32, Y39E4B.6, arrd-7, szy-20, C18E9.5, swp-1,
rpl-23, tos-1, fbxc-19, fbxa-3, clec-265, agt-2, F09E5.3, K09D9.1, clec-72, M01H9.4, M01H9.10, F48A11.4, mrck-1, T26A8.4, pdtf-1, ntl-2.1, lec-6, nspb-1, lec-11, irld-7, F21A9.1, T13C5.6, C14F11.7, Y40C7B.4, let-70,
klc-1, atg-7, rpl-22, ify-1, scpl-3, zip-1, wrt-5, pcn-1, kgb-1, set-26, tsr-2, ndk-1, cert-1, fbxa-75, C14A11.9, nra-3, cav-2, micu-3, unc-108, mdt-19, etr-1, apb-1, mek-5, C37A2.8, F16G10.6,
mig-38, ckc-1, F40F11.3, lys-8, Y105C5A.13, Y105C5A.12, gst-27, gst-26, acs-7, fbxa-90, efl-1, hsp-60, Y22D7AL.10, dhhc-4, ZK757.1, mans-3, C39H7.4, trap-3, sec-61.B, Y41E3.1, F35C11.4, F35C11.2, C12D12.1, F53B2.8, miz-1,
W03D8.2, rpsa-1, rbg-3, R11.4, B0393.8, tbc-14, ZK154.6, lem-4, Y55F3BR.11, sptf-2, eif-3.B, aex-4, Y51H4A.25, F46H5.2, srv-21, met-1, C43E11.12, vig-1, smg-8, rme-4, jtr-1, Y77E11A.7, math-41, rbd-1, vha-12,
dnj-9, B0511.11, sid-2, pkc-3, gpa-17, dyf-2, pdhk-2, pkhm-2, wts-1, slrp-1, T07A5.1, zip-4, nol-58, col-63, lin-7, Y54G11A.9, Y54G11A.17, elof-1, asb-2, lam-1, W03F8.4, F58F9.4, fzr-1, Y59A8B.24, B0507.3,
F19B10.13, cup-14, R02D5.3, R02D5.10, cnnm-2, R04E5.9, unc-33, Y87G2A.18, Y87G2A.1, spig-18, sor-3, rsp-4, ndx-6, K10D11.5, clec-170, rps-24, lact-2, F59A6.11, F21G4.1, nex-1, spk-1, sdha-1, rheb-1, B0464.9, egl-30,
chd-7, C53H9.4, mrps-7, Y57G11C.3, T16G12.4, T16G12.3, T16G12.1, rps-4, Y43B11AR.3, hst-2, attf-2, F09G2.2, R13H4.5, sms-2, mrps-10, fut-2, F44E5.4, EGAP9.4, ppm-2, sucl-1, fbxa-24, F35E12.9, C37C3.9, C37C3.2, C37C3.18,
sec-15, C28G1.2, hmp-1, H43E16.1, scav-6, snx-3, rad-54.L, mrpl-55, rps-16, paqr-1, mut-15, fib-1, Y25C1A.8, rpl-35A, farl-11, rps-10, T24B8.3, plrg-1, mrpl-28, T20F10.2, pha-4, cdk-7, F02C12.1, vha-15, hmgs-1,
F25B4.4, ZK1053.2, F57C12.2, vps-25, cts-1, eef-1B.1, aco-2, R193.6, R193.2, hsp-12.3, F38E11.9, taf-12, tre-1, srh-246, dad-1, W06F12.3, Y4C6B.3, pals-13, vps-22, ZK637.4, ZK637.14, C27F2.9, his-24, let-413, Y97E10AR.1,
W06D4.3, ugt-26, pfd-1, dnsn-1, F01G4.6, C24H12.4, prp-8, pqn-59, bath-42, pabp-2, marc-3, vps-72, C17E4.11, nhr-58, rpa-2, C34C12.8, simr-1, immt-1, C06A5.3, T26H5.8, smu-1, tomm-20, ZK899.1, tag-65, ccz-1,
R10A10.1, nhr-49, ifo-1, haf-3, crml-1, cdk-5, fdx-2, Y73F8A.26, F57A10.2, fbxa-83, imp-2, enpl-1, trpl-5, aqp-11, clc-15, unc-76, sri-38, pinn-1, pqn-39, dhhc-3, usp-4, spat-2, dnj-13, cgt-3, F54D5.9,
sph-1, arr-1, clu-1, prp-40, siah-1, mdt-27, cest-4, ZC204.13, atx-2, ecps-1, mgrn-1, Y105C5A.1, C27C12.4, C27C12.1, stc-1, F54C9.3, sec-3, K05C4.7, ztf-7, hmg-11, clec-140, Y54G2A.45, T05A7.6, rbc-2, ndua-8,
Y54F10AM.15, npp-14, cel-1, tmem-39, rocf-1, pqn-71, fahd-1, ZK688.5, ubql-1, pdi-3, nspg-7.1, hrg-11.2, C07H6.9, sap-140, dhc-3, clec-41, acl-6, F08F3.8, uri-1, mdt-18, ugt-46, B0310.6, srh-282, sma-10, ubq-2,
rsp-2, rsp-1, frg-1, edc-4, ZK1010.2, B0495.7, rpb-11, W01G7.4, Y71A12B.12, aat-4, T13A10.1, dpy-27, K11D2.4, F08G2.5, gex-3, wee-1.3, klp-13, Y53C12A.6, Y53C12A.11, twk-33, lin-66, cgh-1, gfi-2, cyp-33E2, F42A9.17,
sti-1, C04C11.25, aakg-5, cpsf-1, hrpk-1, hpr-17, frm-10, F32A11.1, F21D5.3, Y57G11C.5, tmed-10, nfki-1, rpl-23A.2, C34B7.1, lin-28, Y38E10A.24, Y38E10A.22, spe-15, tmem-107, rps-26, otub-2, T23F6.3, M28.8, Y102A11A.2, K04B12.2,
chmp-7, num-1, F18H3.4, zak-1, Y43F8B.23, ugtp-1, ttr-45, sma-2, T28B8.1, pafo-1, cyn-3, ttr-41, srh-35, M02H5.8, C51E3.10, H05C05.2, F54F2.6, F35D11.4, selt-1.1, C53C11.4, mrps-21, jmjd-1.2, F29B9.11, F13H10.6, hprt-1,
Y105E8B.6, T25E12.14, W05H12.4, C01A2.1, mev-1, ced-9, T07C4.12, vps-51, lin-35, dhhc-10, nhr-80, H10E21.1, C04A11.5, pas-5, clec-66, H20E11.1, C01A2.6, C44C10.11, F13H8.2, maa-1, kin-29, cyp-13A8, C18D11.3, C03B1.13, rpl-5,
nucb-1, col-38, wsp-1, nipa-1, hpd-1, cye-1, mif-4, ipla-6, lin-59, sri-5, rsr-1, rpl-14, nsph-1.2, cbp-3, F40F12.9, pdi-6, lbp-7, Y53G8AL.3, R10E11.5, F35A5.8, enee-1, ttr-31, del-5, Y20F4.8, T26G10.1,
T19C9.8, T03F7.7, dhhc-9, czw-1, F53C11.5, F20D12.12, frm-2, W02A2.9, C36B1.9, aqp-9, nhr-1, T07A9.12, F37C4.6, ZC13.1, F13C5.2, hum-8, Y57G11C.22, T05C3.6, D1054.5, math-20, Y26D4A.21, C17H1.2, prx-1, F39C12.1, haf-9,
snrp-3, vps-4, daf-14, eor-2, col-85, asns-2, ndab-2, lgg-1, sfxn-1.5, plc-3, hlh-11, ucr-2.1, nmat-1, nhr-68, mak-2, H12C20.7, hrpa-1, F58D5.5, arrd-19, pir-2, F35F10.1, nhr-256, let-805, fbxl-4, aipl-1,
snx-1, cyp-13A5, lin-36, C06B3.7, C06B3.6, pcp-1, F49E2.5, T27A3.8, mrpl-15, cgt-1, vps-37, pmk-3, E02C12.8, dgat-2, zip-5, frm-4, supr-1, dnj-28, vps-39, ubc-6, pqn-53, glr-6, aka-1, R04F11.5, R04F11.2,
F26G1.11, zipt-9, cct-6, alh-9, adk-1, T01D3.6, K02C4.5, bris-1, ash-2, nosr-1, F22D3.4, C07D8.6, pcyt-2.1, dct-17, nuc-1, mrps-31, lsm-6, W04B5.5, W04B5.3, swsn-3, sptl-2, lin-49, ttr-44, rpl-9, lpd-7,
R13A5.7, lec-9, T04B8.5, ucr-2.2, F32A5.8, memb-1, vdac-1, smr-1, rpl-13A, R05G6.5, lias-1, fau-1, rpl-39, mrps-28, dod-21, C35E7.9, cld-1, C26F1.3, rpl-10a, chil-23, Y71F9AL.9, mpc-1, dnj-16, aak-2, srr-2,
sma-3, oac-49, nhr-79, cct-7, T10B5.4, prx-6, K10C3.4, C02B8.6, snrp-40.1, F08G12.3, oac-54, cept-2, ced-5, F01D4.5, taf-3, cyp-13A2, atp-2, akt-2, C34E10.12, C34E10.10, ccch-1, ahsa-1, F46G10.1, C01G10.7, C06E1.7,
sqd-1, F15E6.6, F07C3.9, rbg-1, plp-2, esyt-2, cest-25, misc-1, B0432.10, pak-2, eif-3.E, ZK1290.14, ZK1290.10, Y19D2B.2, C45B11.9, C45B11.8, B0511.17, fpn-1.1, C50F4.1, pab-2, ZC328.3, klp-11, cyc-1, cpi-2, rps-13,
nfx-1, pde-12, metl-1, Y41D4A.6, Y41D4A.4, rpl-6, frl-1, nxf-1, B0272.4, sec-24.1, ptpn-22, pqn-92, F28C1.3, vrp-1, arrd-3, Y54G2A.28, M176.9, K04F10.1, C06B8.7, nhr-142, F44E7.9, mdt-1.2, C43G2.3, pola-1, jhdm-1
